Gene group: Deoxyribonucleoside kinases
Species: Homo sapiens
Database: HGNC gene groups
Description: References: PMID:15896737, PMID:7494863.
Identifier: HGNC group 1699

Members (4):
- DCK (deoxycytidine kinase)
- TK2 (thymidine kinase 2)
- TK1 (thymidine kinase 1)
- DGUOK (deoxyguanosine kinase)
